Set: anaphase
Species: Homo sapiens
Database: Harmonizome dataset Phosphosite Textmining Biological Term Annotations
Description: The cell cycle phase, following metaphase, during which the chromosomes separate and migrate towards the poles of the spindle. (Gene Ontology, GO_0051322)
Set type: biological term
Association: protein-biological term associations by occurrence of biological term in abstracts of publications describing phosphosite on protein
Measurement: association by text-mining

Genes (64):
ANAPC1 AURKB AURKC BCL2L1 BIRC5 BORA BUB1B CDC25C CDC6 CDCA2 CDCA5 CDCA8 CDH13 CDK1 CENPA CETN2 CFL1 CHEK1 CKAP2 DCTN1 DSN1 ECT2 ERCC6L ESPL1 FADD
FBXO43 FBXO5 GFAP GOLGA2 GORASP1 H3-3A H3-3B H3C1 HAUS8 HDAC4 HDAC5 HDAC9 INCENP JUNB KIF23 KMT5A MAD2L1 MAK MAPRE3 MTOR MYL12B NDC80 NPM1 NUMA1 NUSAP1
PLK1 PRC1 PRKAA1 RAB11FIP3 RACGAP1 RIOK2 RUNX1 SHCBP1 STAG2 SUGT1 TP73 TPT1 TTK VIM
